ICD10:N42
Homo sapiens, DISEASES (Jensen lab), knowledge channel; confidence from 1 to 5

Genes annotated directly: confidence 5, MedlinePlus (36):
AR BRCA1 BRCA2 CD82 CDH1 CHEK2 EHBP1 ELAC2 EP300 EPHB2 EZH2 FGFR2 FGFR4 GNMT HNF1B HOXB13 IGF2 ITGA6 KLF6 LRP2 MAD1L1 MED12 MSMB MSR1 MXI1
NBN PCNT PLXNB1 PTEN RNASEL SRD5A2 STAT3 TGFBR1 WRN WT1 ZFHX3
